Organism: Homo sapiens
Source: Enrichr library GeDiPNet 2023
Set type: genes associated with a disease
Resource: http://gedipnet.bicnirrh.res.in/

Genes (35):
MUSK SLC25A1 SYT2 COLQ GRN CHRNA1 COL13A1 CHRND AK9 LAMB2 DOK7 SCN4A CHRNE VAMP1 ALG2 SLC18A3 LRP4 GFPT1 SNAP25 MYO9A DPAGT1 SNAP25-AS1 CHAT AGRN TAPBPL
ALG14 GMPPB PREPL PLEC RAPSN ALG14-AS1 CHRNG C17orf107 SLC5A7 CHRNB1

Set: Myasthenic Syndrome
